Organism: Homo sapiens
Source: Harmonizome dataset GO Biological Process Annotations
Set type: biological process
Association: gene-biological process associations from curated gene annotations
Measurement: association by literature curation

Genes (12):
- TGFB1 (transforming growth factor beta 1)
- MYOCD (myocardin)
- NRAS (NRAS proto-oncogene, GTPase)
- YBX3 (Y-box binding protein 3)
- USP2 (ubiquitin specific peptidase 2)
- S100B (S100 calcium binding protein B)
- TSC22D3 (TSC22 domain family member 3)
- SIX4 (SIX homeobox 4)
- MSTN (myostatin)
- DKK1 (dickkopf Wnt signaling pathway inhibitor 1)
- USP19 (ubiquitin specific peptidase 19)
- TWIST1 (twist family bHLH transcription factor 1)

Gene set: negative regulation of skeletal muscle tissue development
Any process that stops, prevents, or reduces the frequency, rate or extent of skeletal muscle tissue development. (Gene Ontology, GO_0048642)
Link: http://amigo.geneontology.org/amigo/term/GO:0048642
